Organism: Homo sapiens
Source: Human Protein Atlas

Genes (2014):
ABL1, ABT1, ACD, ADAR, ADNP, ADNP2, AEBP1, AEBP2, AFF3, AGER, AGFG1, AHCTF1, AHDC1, AHR, AIFM1, AIFM2, AIM2, AIRE, AKAP8, AKNA, ALX1, ALX3, ALX4, ANG, ANHX,
APEX1, APEX2, APLP2, APTX, AR, ARGFX, ARHGAP35, ARID1A, ARID1B, ARID2, ARID3A, ARID3B, ARID3C, ARID4A, ARID4B, ARID5A, ARID5B, ARNT, ARNT2, ARX, ASCL1, ASCL2, ASCL3, ASCL4, ASH2L,
ATF1, ATF2, ATF3, ATF4, ATF5, ATF6, ATF6B, ATF7, ATM, ATOH1, ATOH7, ATOH8, ATR, ATRX, ATXN1, ATXN1L, AUNIP, BACC1, BACH1, BACH2, BANF1, BANP, BARHL1, BARHL2, BARX1,
BARX2, BATF, BATF2, BATF3, BAZ2A, BAZ2B, BBX, BCL11A, BCL6, BCLAF1, BEND3, BEND5, BHLHA15, BHLHA9, BHLHE23, BHLHE40, BHLHE41, BLM, BMAL1, BMAL2, BNC1, BRCA1, BRCA2, BRPF1, BSX,
BTAF1, C1D, CARF, CASZ1, CBX2, CC2D1A, CCDC25, CDC5L, CDKN2A, CDX1, CDX2, CDX4, CEBPA, CEBPB, CEBPD, CEBPE, CEBPG, CENPA, CENPB, CENPC, CENPS, CENPT, CENPW, CENPX, CGAS,
CGGBP1, CHD1, CHD2, CHD3, CHD4, CHD5, CHD6, CHD7, CHD8, CHD9, CHRAC1, CHTF18, CHTF8, CIC, CLOCK, CLSPN, CNBP, CPHXL, CPHXL2, CRAMP1, CREB1, CREB3, CREB3L1, CREB3L2, CREB3L3,
CREB3L4, CREB5, CREBL2, CREM, CRX, CSRNP1, CSRNP2, CSRNP3, CTC1, CTCF, CTCFL, CUX1, CUX2, CXXC1, CXXC5, DACH1, DACH2, DBP, DBX1, DBX2, DCANP1, DDB1, DDB2, DDIT3, DDX1,
DDX11, DDX20, DDX3X, DDX3Y, DEAF1, DEDD, DEDD2, DEK, DENND4A, DHX36, DHX9, DLX1, DLX2, DLX3, DLX4, DLX5, DLX6, DMBX1, DMC1, DMRT1, DMRT2, DMRT3, DMRTA1, DMRTA2, DMRTB1,
DMRTC2, DMTF1, DNA2, DNAJC1, DNMT1, DNMT3A, DNMT3B, DNTTIP1, DOT1L, DPRX, DR1, DRAP1, DRGX, DSCC1, DTD1, DUX4, DUXA, DUXB, E2F1, E2F2, E2F3, E2F4, E2F5, E2F6, E2F7,
E2F8, E4F1, EBF1, EBF2, EBF3, EBF4, EDF1, EEF1D, EGR1, EGR2, EGR3, EGR4, EHF, ELF1, ELF2, ELF3, ELF4, ELF5, ELK1, ELK3, ELK4, EMX1, EMX2, EN1, EN2,
ENDOV, ENO1, EOMES, EP400, EPAS1, ERCC1, ERCC2, ERCC3, ERCC4, ERCC5, ERCC6, ERCC6L, ERCC6L2, ERF, ERFL, ERG, ESR1, ESR2, ESRRA, ESRRB, ESRRG, ESX1, ETS1, ETS2, ETV1,
ETV2, ETV3, ETV3L, ETV4, ETV5, ETV6, ETV7, EVX1, EVX2, EXO1, EXO5, EXOSC5, FAAP100, FAAP24, FAM111A, FAM170A, FANCI, FANCM, FBH1, FBXL19, FERD3L, FEV, FEZF1, FEZF2, FIGLA,
FLI1, FLYWCH1, FOS, FOSB, FOSL1, FOSL2, FOXA1, FOXA2, FOXA3, FOXB1, FOXB2, FOXC1, FOXC2, FOXD1, FOXD2, FOXD3, FOXD4, FOXD4L1, FOXD4L3, FOXD4L4, FOXD4L5, FOXD4L6, FOXE1, FOXE3, FOXF1,
FOXF2, FOXG1, FOXH1, FOXI1, FOXI2, FOXI3, FOXJ1, FOXJ2, FOXJ3, FOXK1, FOXK2, FOXL1, FOXL2, FOXL3, FOXM1, FOXN1, FOXN2, FOXN3, FOXN4, FOXO1, FOXO3, FOXO3B, FOXO4, FOXO6, FOXP1,
FOXP2, FOXP3, FOXP4, FOXQ1, FOXR1, FOXR2, FOXS1, FUBP1, FUBP3, FUS, G3BP1, GABPA, GATA1, GATA2, GATA3, GATA4, GATA5, GATA6, GBX1, GBX2, GCM1, GCM2, GFI1, GFI1B, GLI1,
GLI2, GLI3, GLI4, GLIS1, GLIS2, GLIS3, GLYR1, GMEB1, GMEB2, GPBP1, GPBP1L1, GRHL1, GRHL2, GRHL3, GSC, GSC2, GSX1, GSX2, GTF2A1L, GTF2B, GTF2E2, GTF2F1, GTF2F2, GTF2I, GTF2IRD1,
GTF2IRD2, GTF2IRD2B, GTF3A, GTF3C1, GTF3C3, GTF3C4, GTF3C5, GTF3C6, GZF1, H1-0, H1-1, H1-10, H1-2, H1-3, H1-4, H1-5, H1-6, H1-7, H1-8, H2AB1, H2AB2, H2AB3, H2AC1, H2AC11, H2AC12,
H2AC13, H2AC14, H2AC15, H2AC16, H2AC17, H2AC18, H2AC19, H2AC20, H2AC21, H2AC25, H2AC4, H2AC6, H2AC7, H2AC8, H2AJ, H2AL3, H2AX, H2AZ1, H2AZ2, H2BC1, H2BC10, H2BC11, H2BC12, H2BC12L, H2BC13,
H2BC14, H2BC15, H2BC17, H2BC18, H2BC21, H2BC26, H2BC3, H2BC4, H2BC5, H2BC6, H2BC7, H2BC8, H2BC9, H2BK1, H2BW1, H2BW2, H3-3A, H3-3B, H3-4, H3-5, H3-7, H3C1, H3C10, H3C11, H3C12,
H3C13, H3C14, H3C15, H3C2, H3C3, H3C4, H3C6, H3C7, H3C8, H4C1, H4C11, H4C12, H4C13, H4C14, H4C15, H4C16, H4C2, H4C3, H4C4, H4C5, H4C6, H4C7, H4C8, H4C9, HAND1,
HAND2, HBP1, HDGF, HDX, HELQ, HELT, HELZ2, HES1, HES2, HES3, HES4, HES5, HES7, HESX1, HEY1, HEY2, HEYL, HHEX, HIC1, HIC2, HIF1A, HINFP, HIVEP1, HIVEP2, HJURP,
HLF, HLTF, HLX, HMBOX1, HMCES, HMG20A, HMG20B, HMGA1, HMGA2, HMGB1, HMGB1P1, HMGB2, HMGB3, HMGB4, HMGN1, HMGN2, HMGN3, HMGN4, HMGN5, HMGXB3, HMGXB4, HMX1, HMX2, HMX3, HNF1B,
HNF4A, HNF4G, HNRNPD, HNRNPDL, HNRNPK, HNRNPU, HOMEZ, HOXA10, HOXA11, HOXA13, HOXA2, HOXA3, HOXA4, HOXA5, HOXA6, HOXA7, HOXA9, HOXB1, HOXB13, HOXB2, HOXB3, HOXB4, HOXB5, HOXB6, HOXB7,
HOXB8, HOXB9, HOXC10, HOXC11, HOXC12, HOXC13, HOXC4, HOXC5, HOXC6, HOXC8, HOXC9, HOXD1, HOXD10, HOXD11, HOXD12, HOXD13, HOXD3, HOXD4, HOXD8, HOXD9, HP1BP3, HR, HROB, HSF1, HSF2,
HSF4, HSF5, HSFX1, HSFX2, HSFX3, HSFX4, HSFY1, HSFY2, HUWE1, IER2, IFI16, IFT57, IGHMBP2, IKZF1, IKZF2, IKZF3, IKZF4, IKZF5, ILF2, ILF3, IMPDH1, IMPDH2, INO80, INSM1, INSM2,
IRF1, IRF2, IRF3, IRF4, IRF5, IRF6, IRF7, IRF8, IRF9, IRX1, IRX2, IRX3, IRX4, IRX5, IRX6, ISL1, ISL2, ISX, JDP2, JPH2, JRK, JRKL, JUN, JUNB, JUND,
KDM2A, KDM2B, KHSRP, KIF22, KIF4A, KIF4B, KIN, KLF1, KLF10, KLF11, KLF12, KLF13, KLF14, KLF15, KLF16, KLF17, KLF2, KLF3, KLF4, KLF5, KLF6, KLF7, KLF8, KLF9, KLLN,
KMT2A, KMT2B, KMT2C, LBR, LBX1, LBX2, LCOR, LCORL, LEF1, LEMD3, LEUTX, LHX1, LHX2, LHX3, LHX4, LHX5, LHX6, LHX8, LHX9, LIN54, LITAF, LMX1A, LMX1B, LONP1, LRPPRC,
LRRFIP1, LTF, LUC7L3, LYAR, LYL1, MACROH2A1, MACROH2A2, MAEL, MAF, MAFA, MAFB, MAFF, MAFG, MAFK, MAJIN, MAP1S, MAPK1, MAX, MAZ, MBD1, MBD2, MBD3, MBD4, MCM10, MCM2,
MCM3, MCM4, MCM5, MCM6, MCM7, MCM8, MCM9, MECOM, MECP2, MED1, MEF2A, MEF2B, MEF2C, MEF2D, MEIOB, MEIOSIN, MEIS1, MEIS2, MEIS3, MEN1, MEOX1, MEOX2, MESP1, MESP2, MGA,
MGMT, MIDEAS, MIS18BP1, MITF, MIXL1, MKI67, MKX, MLF1, MLLT10, MLLT3, MLX, MLXIP, MLXIPL, MMS22L, MND1, MNDA, MNT, MNX1, MSC, MSGN1, MSH2, MSH3, MSH4, MSH5, MSH6,
MSL3, MSX1, MSX2, MTA1, MTA2, MTA3, MTERF1, MTERF3, MTF1, MTF2, MXD1, MXD3, MXD4, MXI1, MYB, MYBL1, MYBL2, MYC, MYCL, MYCN, MYF5, MYF6, MYNN, MYOD1, MYOG,
MYPOP, MYRF, MYRFL, MYSM1, MYT1, MYT1L, MZF1, NABP1, NABP2, NACA, NANOG, NANOGNB, NANOGP8, NAT14, NCOR1, NCOR2, NDN, NEIL1, NEIL2, NEIL3, NEUROD1, NEUROD2, NEUROD4, NEUROD6, NEUROG1,
NEUROG2, NEUROG3, NFAT5, NFATC1, NFATC2, NFATC3, NFATC4, NFE2, NFE2L1, NFE2L2, NFE2L3, NFIA, NFIB, NFIC, NFIL3, NFILZ, NFIX, NFKB1, NFKB2, NFRKB, NFX1, NFYA, NFYB, NFYC, NHEJ1,
NHLH1, NHLH2, NKRF, NKX1-1, NKX1-2, NKX2-1, NKX2-2, NKX2-3, NKX2-4, NKX2-5, NKX2-6, NKX2-8, NKX3-1, NKX3-2, NKX6-1, NKX6-2, NKX6-3, NME2, NOBOX, NONO, NOTO, NPAS1, NPAS2, NPAS3, NPAS4,
NR1D1, NR1D2, NR1H2, NR1H3, NR1H4, NR1I2, NR1I3, NR2C1, NR2C2, NR2E1, NR2E3, NR2F1, NR2F2, NR2F6, NR3C1, NR3C2, NR4A1, NR4A2, NR4A3, NR5A1, NR5A2, NR6A1, NRF1, NRL, NSD2,
NUCB1, NUCB2, NUCLEOLIN, NUP153, NUPR1, NUSAP1, OLIG1, OLIG2, OLIG3, ONECUT1, ONECUT2, ONECUT3, ORC1, ORC3, ORC4, ORC6, OTP, OTX1, OTX2, OVOL1, OVOL2, PAGE4, PALB2, PARP1, PARP2,
PARPBP, PATZ1, PAX1, PAX2, PAX3, PAX4, PAX5, PAX6, PAX7, PAX8, PAX9, PAXBP1, PBRM1, PBX1, PBX2, PBX3, PBX4, PCBP1, PCBP2, PCBP3, PCBP4, PCGF2, PCNA, PDCD2, PDX1,
PEG10, PGR, PHC1, PHC2, PHC3, PHF20, PHF21A, PHF5A, PHF6, PHOX2A, PHOX2B, PIAS1, PIAS2, PIAS4, PIF1, PIN4, PITX1, PITX2, PITX3, PKNOX1, PKNOX2, PKP1, PLAG1, PLAGL1, PLAGL2,
PLSCR1, PML, PMS1, PMS2, PNN, POGK, POGZ, POLA1, POLB, POLD1, POLE, POLE2, POLE3, POLE4, POLG, POLG2, POLH, POLI, POLK, POLL, POLN, POLR2H, POLR3C, POLR3F, POT1,
POU1F1, POU2F1, POU2F2, POU2F3, POU3F1, POU3F2, POU3F3, POU4F1, POU4F2, POU4F3, POU5F1, POU5F1B, POU5F2, POU6F2, PPARA, PPARD, PPARG, PPP1R10, PPP1R8, PRDM1, PRDM10, PRDM12, PRDM13, PRDM14, PRDM15,
PRDM16, PRDM2, PRDM4, PRDM5, PRDM8, PRDM9, PREB, PRIM2, PRKDC, PRM1, PRM2, PRM3, PROP1, PROX1, PROX2, PRRX1, PRRX2, PSIP1, PSMC3IP, PTF1A, PUF60, PUM3, PURA, PURB, PURG,
QKI, RAD18, RAD21, RAD51, RAD51AP1, RAD51B, RAD51C, RAD51D, RAD52, RAD54B, RAD54L, RAD54L2, RADX, RAG1, RARA, RARB, RARG, RAX, RAX2, RB1, RBBP8, RBL2, RBMS1, RBPJ, RBPJL,
RCC1, RDM1, RECQL, RECQL4, RECQL5, REDIC1, REL, RELA, RELB, REPIN1, REV1, REV3L, RFC1, RFC3, RFX1, RFX2, RFX3, RFX4, RFX5, RFX6, RFX7, RFX8, RFXANK, RFXAP, RHOXF1,
RHOXF2, RHOXF2B, RLF, RMI2, RNF10, RNF138, RNF4, RORA, RORB, RORC, RPA1, RPA2, RPA4, RPAP1, RPS3, RREB1, RTEL1, RTF1, RUNX1, RUNX1T1, RUNX2, RUNX3, RXRA, RXRB, RXRG,
RYBP, SAFB, SAFB2, SALL1, SALL2, SALL3, SALL4, SAP30, SAP30L, SARNP, SARS1, SATB1, SATB2, SCRT1, SCRT2, SCX, SCYL1, SDE2, SEBOX, SET, SETBP1, SETMAR, SFPQ, SHOC1, SHOX,
SHOX2, SIDT2, SIM1, SIM2, SIRT6, SIX1, SIX2, SIX3, SIX4, SIX5, SIX6, SLC2A4RG, SLFN11, SMAD1, SMAD2, SMAD3, SMAD4, SMAD5, SMAD9, SMARCA2, SMARCAD1, SMARCB1, SMARCE1, SMCHD1, SMG6,
SMUG1, SMYD1, SNAI1, SNAI2, SNAI3, SNAPC1, SNAPC3, SNAPC4, SOHLH1, SOHLH2, SON, SOX1, SOX10, SOX11, SOX12, SOX13, SOX14, SOX15, SOX17, SOX18, SOX2, SOX21, SOX3, SOX30, SOX4,
SOX5, SOX6, SOX7, SOX8, SOX9, SP1, SP100, SP110, SP140, SP140L, SP2, SP3, SP4, SP5, SP6, SP7, SP8, SP9, SPATA24, SPDEF, SPEN, SPI1, SPIB, SPIC, SPO11,
SPTY2D1, SPZ1, SRCAP, SREBF1, SREBF2, SRF, SRRM1, SRY, SSBP1, SSBP2, SSBP3, SSBP4, SSRP1, ST18, STAT1, STAT2, STAT3, STAT4, STAT5A, STAT5B, STAT6, STN1, STOX1, STRBP, SUB1,
SURF6, SWAP70, SWSAP1, SYCP1, SYCP2, SYCP3, TAF1, TAF15, TAF1A, TAF1B, TAF1C, TAF1D, TAF1L, TAF4B, TAF9, TAL1, TAL2, TARDBP, TBP, TBPL1, TBPL2, TBR1, TBX1, TBX10, TBX15,
TBX18, TBX19, TBX2, TBX20, TBX21, TBX22, TBX3, TBX4, TBX5, TBX6, TBXT, TCEA1, TCEA2, TCEA3, TCF12, TCF15, TCF20, TCF21, TCF24, TCF3, TCF4, TCF7, TCF7L1, TCF7L2, TCFL5,
TEAD1, TEAD2, TEAD3, TEAD4, TEF, TEN1, TERF1, TERF2, TERT, TET1, TET2, TET3, TFAM, TFAP2A, TFAP2B, TFAP2C, TFAP2D, TFAP2E, TFAP4, TFB1M, TFCP2, TFCP2L1, TFDP1, TFDP2, TFDP3,
TFE3, TFEB, TFEC, TGIF1, TGIF2, TGIF2LX, TGIF2LY, THAP1, THAP10, THAP11, THAP12, THAP2, THAP3, THAP4, THAP5, THAP6, THAP7, THAP8, THAP9, THOC1, THRA, THRB, TIGD1, TIGD2, TIGD3,
TIGD4, TIGD5, TIGD6, TIGD7, TLX1, TLX2, TLX3, TMEM18, TMF1, TMPO, TNFAIP3, TNP1, TNP2, TOP1, TOP1MT, TOP2A, TOP2B, TOP3A, TOP3B, TOPBP1, TOX, TOX2, TOX3, TOX4, TP53,
TP53BP1, TP63, TP73, TPRX2, TRERF1, TRIM21, TRIM24, TRIM27, TRIM33, TRNP1, TRPS1, TSHZ1, TSHZ2, TSHZ3, TSN, TSNAX, TTF1, TTF2, TWIST1, TWIST2, UBN1, UBP1, UBTF, UBTFL1, UHRF1,
UHRF2, UNCX, USF1, USF2, USF3, VAX1, VAX2, VDR, VENTX, VEZF1, VPS72, VRTN, VSX1, VSX2, WDHD1, WDR48, WHR1, WRN, WT1, XBP1, XPA, XPC, XRCC2, XRCC3, XRCC4,
XRCC5, XRCC6, XRN1, XRN2, YBX1, YBX2, YBX3, YY1, YY2, ZBED1, ZBED2, ZBED4, ZBED6, ZBP1, ZBTB1, ZBTB10, ZBTB11, ZBTB12, ZBTB14, ZBTB16, ZBTB17, ZBTB18, ZBTB2, ZBTB20, ZBTB21,
ZBTB22, ZBTB24, ZBTB25, ZBTB26, ZBTB3, ZBTB32, ZBTB33, ZBTB35, ZBTB37, ZBTB38, ZBTB39, ZBTB4, ZBTB40, ZBTB41, ZBTB42, ZBTB43, ZBTB44, ZBTB45, ZBTB47, ZBTB48, ZBTB49, ZBTB5, ZBTB6, ZBTB7A, ZBTB7B,
ZBTB8A, ZBTB8B, ZBTB9, ZC3H12A, ZC3H3, ZCCHC3, ZEB1, ZEB2, ZFAT, ZFHX2, ZFHX3, ZFHX4, ZFP1, ZFP14, ZFP2, ZFP28, ZFP3, ZFP30, ZFP36, ZFP36L1, ZFP37, ZFP41, ZFP42, ZFP57, ZFP64,
ZFP69, ZFP69B, ZFP82, ZFP90, ZFP92, ZFPM1, ZFPM2, ZFR, ZFX, ZFY, ZGLP1, ZGPAT, ZHX1, ZHX2, ZHX3, ZIC1, ZIC2, ZIC3, ZIC4, ZIC5, ZIK1, ZIM2, ZIM3, ZKSCAN1, ZKSCAN2,
ZKSCAN3, ZKSCAN4, ZKSCAN5, ZKSCAN7, ZKSCAN8, ZMAT1, ZMAT2, ZMAT4, ZMYND11, ZNF10, ZNF100, ZNF101, ZNF107, ZNF112, ZNF114, ZNF117, ZNF12, ZNF121, ZNF124, ZNF132, ZNF133, ZNF134, ZNF135, ZNF136, ZNF138,
ZNF14, ZNF140, ZNF141, ZNF142, ZNF143, ZNF146, ZNF148, ZNF154, ZNF155, ZNF157, ZNF16, ZNF160, ZNF165, ZNF169, ZNF17, ZNF174, ZNF175, ZNF177, ZNF18, ZNF180, ZNF181, ZNF182, ZNF184, ZNF189, ZNF19,
ZNF195, ZNF197, ZNF2, ZNF20, ZNF202, ZNF205, ZNF207, ZNF208, ZNF211, ZNF212, ZNF213, ZNF214, ZNF215, ZNF217, ZNF219, ZNF22, ZNF221, ZNF222, ZNF223, ZNF224, ZNF225, ZNF226, ZNF227, ZNF229, ZNF23,
ZNF230, ZNF232, ZNF233, ZNF234, ZNF235, ZNF236, ZNF239, ZNF24, ZNF248, ZNF25, ZNF250, ZNF251, ZNF253, ZNF254, ZNF256, ZNF257, ZNF26, ZNF260, ZNF263, ZNF264, ZNF266, ZNF267, ZNF268, ZNF273, ZNF274,
ZNF275, ZNF276, ZNF277, ZNF28, ZNF280A, ZNF280B, ZNF280C, ZNF280D, ZNF281, ZNF282, ZNF283, ZNF284, ZNF285, ZNF286A, ZNF287, ZNF292, ZNF3, ZNF30, ZNF300, ZNF302, ZNF304, ZNF311, ZNF316, ZNF317, ZNF319,
ZNF32, ZNF320, ZNF322, ZNF324, ZNF324B, ZNF326, ZNF329, ZNF331, ZNF333, ZNF334, ZNF335, ZNF337, ZNF33A, ZNF33B, ZNF34, ZNF341, ZNF343, ZNF345, ZNF347, ZNF35, ZNF350, ZNF354A, ZNF354B, ZNF354C, ZNF358,
ZNF362, ZNF366, ZNF367, ZNF37A, ZNF382, ZNF383, ZNF384, ZNF385A, ZNF391, ZNF394, ZNF395, ZNF396, ZNF397, ZNF398, ZNF404, ZNF407, ZNF408, ZNF41, ZNF410, ZNF414, ZNF415, ZNF416, ZNF417, ZNF418, ZNF419,
ZNF420, ZNF423, ZNF425, ZNF426, ZNF429, ZNF43, ZNF430, ZNF431, ZNF432, ZNF433, ZNF436, ZNF438, ZNF439, ZNF44, ZNF440, ZNF441, ZNF442, ZNF443, ZNF444, ZNF445, ZNF446, ZNF449, ZNF45, ZNF454, ZNF460,
ZNF461, ZNF462, ZNF467, ZNF468, ZNF469, ZNF470, ZNF471, ZNF473, ZNF479, ZNF48, ZNF483, ZNF484, ZNF485, ZNF486, ZNF488, ZNF490, ZNF491, ZNF492, ZNF493, ZNF496, ZNF497, ZNF500, ZNF501, ZNF502, ZNF506,
ZNF507, ZNF510, ZNF511, ZNF512, ZNF512B, ZNF513, ZNF514, ZNF516, ZNF517, ZNF518A, ZNF518B, ZNF519, ZNF521, ZNF524, ZNF525, ZNF526, ZNF527, ZNF528, ZNF529, ZNF530, ZNF532, ZNF534, ZNF536, ZNF540, ZNF543,
ZNF544, ZNF546, ZNF547, ZNF548, ZNF549, ZNF551, ZNF552, ZNF554, ZNF555, ZNF556, ZNF557, ZNF558, ZNF559, ZNF560, ZNF561, ZNF562, ZNF563, ZNF564, ZNF565, ZNF566, ZNF567, ZNF568, ZNF569, ZNF57, ZNF570,
ZNF571, ZNF572, ZNF573, ZNF574, ZNF575, ZNF576, ZNF577, ZNF578, ZNF579, ZNF580, ZNF581, ZNF582, ZNF583, ZNF584, ZNF586, ZNF587, ZNF589, ZNF592, ZNF593, ZNF594, ZNF595, ZNF596, ZNF597, ZNF599, ZNF600,
ZNF605, ZNF606, ZNF607, ZNF610, ZNF611, ZNF613, ZNF614, ZNF615, ZNF616, ZNF618, ZNF619, ZNF620, ZNF621, ZNF623, ZNF624, ZNF625, ZNF626, ZNF627, ZNF628, ZNF629, ZNF630, ZNF638, ZNF639, ZNF641, ZNF644,
ZNF646, ZNF648, ZNF649, ZNF652, ZNF653, ZNF654, ZNF655, ZNF658, ZNF66, ZNF660, ZNF662, ZNF664, ZNF665, ZNF667, ZNF668, ZNF669, ZNF670, ZNF671, ZNF672, ZNF674, ZNF675, ZNF676, ZNF677, ZNF678, ZNF679,
ZNF680, ZNF681, ZNF682, ZNF683, ZNF684, ZNF687, ZNF688, ZNF689, ZNF69, ZNF691, ZNF692, ZNF696, ZNF697, ZNF699, ZNF7, ZNF70, ZNF700, ZNF701, ZNF704, ZNF705A, ZNF705B, ZNF705D, ZNF705G, ZNF707, ZNF708,
ZNF709, ZNF71, ZNF710, ZNF711, ZNF713, ZNF716, ZNF717, ZNF718, ZNF721, ZNF722, ZNF723, ZNF724, ZNF726, ZNF727, ZNF729, ZNF730, ZNF732, ZNF735, ZNF736, ZNF737, ZNF738, ZNF74, ZNF746, ZNF749, ZNF75A,
ZNF75D, ZNF76, ZNF761, ZNF763, ZNF764, ZNF765, ZNF766, ZNF768, ZNF77, ZNF770, ZNF771, ZNF772, ZNF773, ZNF774, ZNF775, ZNF776, ZNF777, ZNF778, ZNF780A, ZNF780B, ZNF782, ZNF783, ZNF784, ZNF785, ZNF786,
ZNF787, ZNF789, ZNF79, ZNF790, ZNF791, ZNF792, ZNF793, ZNF799, ZNF8, ZNF80, ZNF800, ZNF805, ZNF808, ZNF81, ZNF813, ZNF816, ZNF821, ZNF823, ZNF827, ZNF829, ZNF83, ZNF835, ZNF836, ZNF837, ZNF84,
ZNF841, ZNF844, ZNF845, ZNF846, ZNF85, ZNF850, ZNF860, ZNF865, ZNF875, ZNF879, ZNF883, ZNF888, ZNF891, ZNF90, ZNF91, ZNF92, ZNF93, ZNF98, ZNF99, ZSCAN1, ZSCAN10, ZSCAN12, ZSCAN16, ZSCAN18, ZSCAN2,
ZSCAN20, ZSCAN21, ZSCAN22, ZSCAN23, ZSCAN25, ZSCAN29, ZSCAN30, ZSCAN31, ZSCAN32, ZSCAN4, ZSCAN5A, ZSCAN5B, ZSCAN9, ZZZ3

Gene class: DNA-binding
